Gene list: negative regulation of synaptic transmission (GO:0050805)
Species: Drosophila melanogaster
Database: FlyEnrichr library GO Biological Process GeneRIF Predicted zscore
Set type: genes predicted for the term from their co-expression with genes already linked to it

Genes (104):
- comt (comatose)
- pHCl-1 (pH-sensitive chloride channel 1)
- tau (tau)
- unc79 (uncoordinated 79)
- Sxl (Sex lethal)
- Cow (Carrier of Wingless)
- CadN (Cadherin-N)
- rdgB (retinal degeneration B)
- side (sidestep)
- rg (rugose)
- Nrx-1 (Neurexin 1)
- Oamb (Octopamine receptor in mushroom bodies)
- Ten-a (Tenascin accessory)
- unc-13 (unc-13)
- chn (charlatan)
- tutl (turtle)
- TkR99D (Tachykinin-like receptor at 99D)
- Pde6 (Phosphodiesterase 6)
- Nlg2 (Neuroligin 2)
- Snap25 (Synaptosomal-associated protein 25kDa)
- Sema1a (Semaphorin 1a)
- futsch (futsch)
- Cadps (Calcium-dependent secretion activator)
- Pur-alpha (Purine-rich binding protein-alpha)
- Ace (Acetylcholine esterase)
- CASK (CASK)
- Aplip1 (APPL-interacting protein 1)
- nSyb (neuronal Synaptobrevin)
- Tob (Transducer of ERBB2)
- Ggamma1 (G protein gamma subunit 1)
- RhoGAPp190 (Rho GTPase activating protein p190)
- Atpalpha (Na pump alpha subunit)
- Syn (Synapsin)
- lap (like-AP180)
- Pka-C1 (Protein kinase, cAMP-dependent, catalytic subunit 1)
- mei-P26 (meiotic P26)
- dlg1 (discs large 1)
- Ae2 (Anion exchanger 2)
- bchs (blue cheese)
- Alk (Anaplastic lymphoma kinase)
- siz (schizo)
- ths (thisbe)
- stmA (stambha A)
- elav (embryonic lethal abnormal vision)
- shi (shibire)
- fred (friend of echinoid)
- inaE (inactivation no afterpotential E)
- sky (skywalker)
- csw (corkscrew)
- AGO1 (Argonaute-1)
- brp (bruchpilot)
- Rab3 (Rab3)
- fwe (flower)
- Dscam2 (Down syndrome cell adhesion molecule 2)
- Actbeta (Activin-beta)
- tow (target of wingless)
- rut (rutabaga)
- Dap160 (Dynamin associated protein 160)
- Rbp (RIM-binding protein)
- cpx (complexin)
- Nf1 (Neurofibromin 1)
- Khc-73 (Kinesin heavy chain 73)
- Dab (Disabled)
- Pdp1 (PAR-domain protein 1)
- Tusp (tusp)
- Nep3 (Neprilysin 3)
- jeb (jelly belly)
- CaMKII (Calcium/calmodulin-dependent protein kinase II)
- mbl (muscleblind)
- Rbfox1 (RNA-binding Fox protein 1)
- 2mit (2mit)
- dnc (dunce)
- Gfrl (Glial cell line-derived neurotrophic family receptor-like)
- robo3 (roundabout 3)
- Lrrk (Leucine-rich repeat kinase)
- mGluR (metabotropic Glutamate Receptor)
- cmpy (crimpy)
- Lar (Leukocyte-antigen-related-like)
- qvr (quiver)
- pan (pangolin)
- 5-HT2B (5-hydroxytryptamine (serotonin) receptor 2B)
- unc-104 (uncoordinated-104)
- cpo (couch potato)
- sdt (stardust)
- Mob2 (Mob2)
- miple1 (midkine and pleiotrophin 1)
- Galphao (G protein alpha subunit o)
- Schip1 (Schwannomin interacting protein 1)
- FMRFaR (FMRFamide Receptor)
- slgA (sluggish A)
- Plc21C (Phospholipase C at 21C)
- ps (pasilla)
- Octalpha2R (alpha2-adrenergic-like octopamine receptor)
- sgg (shaggy)
- nwk (nervous wreck)
- Sh (Shaker)
- Cds (CDP-diacylglycerol synthase)
- Sik2 (Salt-inducible kinase 2)
- Appl (beta amyloid protein precursor-like)
- bun (bunched)
- DopEcR (Dopamine/Ecdysteroid receptor)
- Syt1 (Synaptotagmin 1)
- Syt4 (Synaptotagmin 4)
- Hs3st-A (Heparan sulfate 3-O sulfotransferase-A)
